# Postnatal microcephaly

Organism: Homo sapiens
Source: Enrichr library DisGeNET
Set type: genes associated with a disease
Resource: https://www.disgenet.org

Genes (41):
- ARNT2 (aryl hydrocarbon receptor nuclear translocator 2)
- BPTF (bromodomain PHD finger transcription factor)
- CARS2 (cysteinyl-tRNA synthetase 2, mitochondrial)
- CERT1 (ceramide transporter 1)
- CHMP1A (charged multivesicular body protein 1A)
- COG2 (component of oligomeric golgi complex 2)
- COQ9 (coenzyme Q9)
- DHFR (dihydrofolate reductase)
- DOLK (dolichol kinase)
- DPM1 (dolichyl-phosphate mannosyltransferase subunit 1, catalytic)
- DPM2 (dolichyl-phosphate mannosyltransferase subunit 2, regulatory)
- EEF1A2 (eukaryotic translation elongation factor 1 alpha 2)
- EFTUD2 (elongation factor Tu GTP binding domain containing 2)
- GPT2 (glutamic--pyruvic transaminase 2)
- HSPD1 (heat shock protein family D (Hsp60) member 1)
- HTRA2 (HtrA serine peptidase 2)
- JAM3 (junctional adhesion molecule 3)
- MECP2 (methyl-CpG binding protein 2)
- MED17 (mediator complex subunit 17)
- NEXMIF (neurite extension and migration factor)
- PAFAH1B1 (platelet activating factor acetylhydrolase 1b regulatory subunit 1)
- PIGA (phosphatidylinositol glycan anchor biosynthesis class A)
- PLEKHG2 (pleckstrin homology and RhoGEF domain containing G2)
- PLPBP (pyridoxal phosphate binding protein)
- PPT1 (palmitoyl-protein thioesterase 1)
- PSAT1 (phosphoserine aminotransferase 1)
- RAB18 (RAB18, member RAS oncogene family)
- RAB3GAP2 (RAB3 GTPase activating non-catalytic protein subunit 2)
- SCN1A (sodium voltage-gated channel alpha subunit 1)
- SLC12A5 (solute carrier family 12 member 5)
- SLC18A2 (solute carrier family 18 member A2)
- TAF2 (TATA-box binding protein associated factor 2)
- TBC1D20 (TBC1 domain family member 20)
- TBCD (tubulin folding cofactor D)
- TMEM165 (transmembrane protein 165)
- TRAPPC9 (trafficking protein particle complex subunit 9)
- UBA5 (ubiquitin like modifier activating enzyme 5)
- UBE3A (ubiquitin protein ligase E3A)
- VPS11 (VPS11 core subunit of CORVET and HOPS complexes)
- WDR73 (WD repeat domain 73)
- ZNF592 (zinc finger protein 592)
